GAD Gene-Disease Associations
Organism: Homo sapiens
Source: Harmonizome
Gene-disease associations curated from genetic association studies

bulbar-onset motor neuron disease: APOE
  disease cluster belonging to disease group other (Genetic Association Database)
adenocarcinoma; carcinoma, squamous cell; cervical intraepithelial neoplasia; cervical neoplasm; papillomavirus infections; squamous cell carcinoma; uterine cervical neoplasms: HLA-B, TP53
  disease cluster belonging to disease group cancer (Genetic Association Database)
grn protein, human: CELSR2
  disease cluster belonging to disease group neurological (Genetic Association Database)
interleukin-12: SACS
  disease cluster belonging to disease group immune (Genetic Association Database)
lymphoma; obesity, localized: ADIPOQ, LEP, LEPR
  disease cluster belonging to disease group cancer (Genetic Association Database)
atrial fibrillation; coronary thrombosis; diabetes complications; hypertension; mitral valve stenosis; thromboembolism: FGB, ITGB3
  disease cluster belonging to disease group cardiovascular (Genetic Association Database)
risk of cervical dysplasia: MTHFR
  disease cluster belonging to disease group other (Genetic Association Database)
extra-adrenal and/or malignant phaeochromocytomas: SDHB
  disease cluster belonging to disease group cancer (Genetic Association Database)
elevated serum apolipoprotein ai and high density lipoprotein cholesterol concentrations: APOA1
  disease cluster belonging to disease group other (Genetic Association Database)
heart rate; arrhythmia, cardiac: EGF
  disease cluster belonging to disease group cardiovascular (Genetic Association Database)
adenocarcinoma; colonic neoplasms; microsatellite instability: BRAF, KRAS, PIK3CA
  disease cluster belonging to disease group cancer (Genetic Association Database)
bone neoplasms; osteosarcoma: FAS, IGF2R, RFC1, TP53
  disease cluster belonging to disease group cancer (Genetic Association Database)
diabetes, type 1; celiac disease: HLA-DQA1, HLA-DQB1
  disease cluster belonging to disease group immune (Genetic Association Database)
chronic b-cell leukemias; leukemia, lymphocytic, chronic, b-cell; neoplasm recurrence, local: GNB3
  disease cluster belonging to disease group cancer (Genetic Association Database)
alphavirus infections; arthralgia; paraplegia: MIF
  disease cluster belonging to disease group infection (Genetic Association Database)
electrolyte levels: CASR
  disease cluster belonging to disease group metabolic (Genetic Association Database)
emphysema; pulmonary disease, chronic obstructive; substance-related disorders: ACE
  disease cluster belonging to disease group cardiovascular (Genetic Association Database)
blood pressure, oxidative stress levels in blood: XDH
  disease cluster belonging to disease group cardiovascular (Genetic Association Database)
temperature-sensitive enzymatic activity: TYR
  disease cluster belonging to disease group normalvariation (Genetic Association Database)
severe type iii hyperlipoproteinemia: APOE
  disease cluster belonging to disease group other (Genetic Association Database)
type 2 diabetes mellitus: ACE
  A diabetes mellitus that involves high blood glucose resulting from cells fail to use insulin properly. (Human Disease Ontology, DOID_9352)
pseudomonas infections; recurrence; rhinitis; sinusitis: CFTR
  disease cluster belonging to disease group unknown (Genetic Association Database)
growth hormone-deficient: IGF1
  disease cluster belonging to disease group metabolic (Genetic Association Database)
alcohol-related disorders; neoplasms: ALDH2
  disease cluster belonging to disease group cancer (Genetic Association Database)
adenocarcinoma; gastritis; stomach neoplasms: TNF, TP53
  disease cluster belonging to disease group cancer (Genetic Association Database)
acute coronary syndrome; cardiovascular diseases: ABCB1, CYP2C19
  disease cluster belonging to disease group cardiovascular (Genetic Association Database)
skin carcinomas: TP53
  disease cluster belonging to disease group cancer (Genetic Association Database)
leukemia, adult acute lymphocytic: MTR, MTHFR, SHMT1, TYMS
  disease cluster belonging to disease group cancer (Genetic Association Database)
asthma; chromosome inversion;: CRHR1
  disease cluster belonging to disease group immune (Genetic Association Database)
high-density lipoprotein-cholesterol levels: LIPG
  disease cluster belonging to disease group other (Genetic Association Database)
